# DOXECITINE

Organism: Homo sapiens
Source: Probes & Drugs

Targets (6):
- DCK (deoxycytidine kinase): substrate
- FBXO3 (F-box protein 3): biochemical pActivity 4.95
- MEN1 (menin 1): biochemical pActivity 4.4
- TK2 (thymidine kinase 2): substrate
- KMT2A (lysine methyltransferase 2A): biochemical pActivity 4.4
- ERVW-4 (endogenous retrovirus group W member 4): biochemical pActivity 5.74
